Organism: Mus musculus
Source: Rat Genome Database disease ontology annotations
Evidence codes: IAGP association of genotype and phenotype; ISO sequence orthology

Genes annotated directly (1):
- Wnt7a (WNT family member 7A): IAGP from MouseDO; ISO from CTD; ISO from OMIM; 1 more

Disease: Fuhrmann syndrome
A bone development disease that is characterized by bowing of the femora, aplasia or hypoplasia of the fibulae and poly-, oligo-, and syndactyly that has material basis in autosomal recessive inheritance of homozygous mutation in the Wnt family member 7A (WNT7A) gene on chromosome 3p25.
Identifier: DOID:0090067
Synonyms: FIBULAR APLASIA OR HYPOPLASIA, FEMORAL BOWING AND POLY-, SYN-, AND OLIGODACTYLY
Parent terms: is a autosomal recessive disease; is a bone development disease; is a syndrome; is a Congenital Foot Deformities; is a Congenital Hand Deformities
